Organism: Homo sapiens
Source: Rat Genome Database disease ontology annotations
Evidence codes: IDA direct assay; IEP expression pattern; ISO sequence orthology

Genes annotated directly (3):
- BMP4 (bone morphogenetic protein 4): treatment, IDA PMID:16332232
- TMEM18 (transmembrane protein 18): ameliorates, ISO PMID:31288024
- IGF1 (insulin like growth factor 1): IEP PMID:12002507

Further genes annotated to more specific terms (2):
- CITED2 (Cbp/p300 interacting transactivator with ED-rich tail 2)
- IHH (Indian hedgehog signaling molecule)

Disease: Skull Fractures
Fractures of the skull which may result from penetrating or nonpenetrating head injuries or rarely BONE DISEASES (see also FRACTURES, SPONTANEOUS). Skull fractures may be classified by location (e.g., SKULL FRACTURE, BASILAR), radiographic appearance (e.g., linear), or based upon cranial integrity (e.g., SKULL FRACTURE, DEPRESSED).
Identifier: DOID:9002209
Synonyms: Linear Skull Fracture; Linear Skull Fractures; Non Depressed Skull Fracture; Non-Depressed Skull Fractures; Skull Fracture
Parent terms: is a Bone Fractures; is a Craniocerebral Trauma
Child terms with annotated genes: Jaw Fractures (2)
